# TXNL1

Organism: Homo sapiens
Source: miEAA, miRTarBase mature

microRNAs (78):
hsa-miR-6764-3p, hsa-miR-548q, hsa-miR-6795-3p, hsa-miR-6787-3p, hsa-miR-6074, hsa-miR-1247-3p, hsa-miR-26a-5p, hsa-miR-7978, hsa-miR-548bb-3p, hsa-miR-378e, hsa-miR-378h, hsa-miR-1245a, hsa-miR-6513-3p, hsa-miR-6883-3p, hsa-miR-141-5p, hsa-miR-378c, hsa-miR-2276-5p, hsa-miR-6791-3p, hsa-miR-4456, hsa-miR-6790-3p, hsa-miR-373-5p, hsa-miR-3659, hsa-miR-8079, hsa-miR-4539, hsa-miR-422a,
hsa-miR-548d-3p, hsa-miR-3926, hsa-miR-378a-5p, hsa-miR-5586-5p, hsa-miR-548ac, hsa-miR-5001-3p, hsa-miR-6824-3p, hsa-miR-548s, hsa-miR-6836-3p, hsa-miR-6887-3p, hsa-miR-6829-3p, hsa-miR-4279, hsa-miR-378f, hsa-miR-378a-3p, hsa-miR-3187-3p, hsa-miR-3156-5p, hsa-miR-8066, hsa-miR-6720-5p, hsa-miR-569, hsa-miR-4299, hsa-miR-616-5p, hsa-miR-455-5p, hsa-miR-4772-3p, hsa-miR-6512-3p, hsa-miR-588,
hsa-miR-6826-3p, hsa-miR-452-3p, hsa-miR-130b-5p, hsa-miR-640, hsa-miR-6778-3p, hsa-miR-3157-5p, hsa-miR-205-5p, hsa-miR-378d, hsa-miR-6821-3p, hsa-miR-378i, hsa-miR-371b-5p, hsa-miR-146a-3p, hsa-miR-6837-3p, hsa-miR-664a-3p, hsa-miR-6890-3p, hsa-miR-6746-3p, hsa-miR-320e, hsa-miR-4701-5p, hsa-miR-4435, hsa-miR-371a-5p, hsa-miR-548h-3p, hsa-miR-6736-3p, hsa-miR-378b, hsa-miR-6849-3p, hsa-miR-1304-3p,
hsa-miR-6891-3p, hsa-miR-548z, hsa-miR-16-5p
